# carpal tunnel syndrome 1

Organism: Caenorhabditis elegans
Source: Alliance of Genome Resources disease annotations
Evidence codes: IEA electronic annotation

A carpal tunnel syndrome that has material basis in heterozygous mutation in the TTR gene on chromosome 18q12.1.

Associated genes (2):
- R09H10.3 (putative 5-hydroxyisourate hydrolase R09H10.3): implicated via orthology, IEA based on TTR (Hsa)
- ZK697.8 (putative 5-hydroxyisourate hydrolase ZK697.8): implicated via orthology, IEA based on TTR (Hsa)

Identifier: DOID:0070466
Synonyms: CTS1
Parent terms: is a autosomal dominant disease; is a carpal tunnel syndrome
